bmp6
Homo sapiens, Harmonizome dataset GeneRIF Biological Term Annotations

bone morphogenetic protein 6. The bone morphogenetic proteins (BMPs) are a family of secreted signaling molecules that can induce ectopic bone growth. Many BMPs are part of the transforming growth factor-beta (TGFB) superfamily. BMPs were originally identified by an ability of demineralized bone extract to induce endochondral osteogenesis in vivo in an extraskeletal site. Based on its expression early in embryogenesis, the BMP encoded by this gene has a proposed role in early development. In addition, the fact that this BMP is closely related to BMP5 and BMP7 has lead to speculation of possible bone inductive activity. [provided by RefSeq, Jul 2008] (NCBI Entrez Gene Database, 654)

Set type: biological term
Association: gene-biological term associations from literature-supported statements describing functions of genes
Measurement: association by literature curation

Genes (24):
KLF10, BMP6, AGTR1, IL6, MAPK14, SMAD2, GDF10, CDKN1C, BMP7, WNT10B, BMP1, GDF3, ID1, SMAD5, NOG, BMPR2, BMP2, WNT5A, BMP4, APP, SMAD7, SMAD1, PTHLH, SOST
